NCI-H2009
Homo sapiens, Harmonizome dataset COSMIC Cell Line Gene Mutation Profiles

Set type: cell line
Association: gene-cell line associations by mutation of gene in cell line
Measurement: gene mutation by data aggregation

Genes (985):
ABCA1, ABCA12, ABCA13, ABCA4, ABCA8, ABCA9, ABHD8, ACACA, ACACB, ACER1, ACKR5, ACSS1, ACTG1, ADA, ADAM29, ADAM32, ADAMTS15, ADAMTS16, ADAMTS2, ADAMTS20, ADAMTSL1, ADAP1, ADD3, ADGB, ADGRE2,
ADGRL2, ADGRL3, ADGRL4, AFAP1, AGAP1, AGFG1, AGXT, AKAP12, AKAP13, ALG13, ALMS1, AMDHD2, ANGPTL2, ANGPTL3, ANK1, ANK3, ANKHD1, ANKHD1-EIF4EBP3, ANKLE2, ANKMY1, ANKRD20A4P, ANKRD31, ANKRD34B, APAF1, APC2,
APOA5, APOB, APTX, ARAP1, ARAP2, ARB2A, ARHGAP10, ARHGAP19, ARHGAP25, ARHGAP30, ARHGAP31, ARHGAP32, ARHGEF11, ARHGEF33, ARID3C, ARVCF, ASB15, ASH1L, ASH2L, ASPM, ASS1, ASTN1, ASTN2, ATAD2, ATF2,
ATF7IP, ATG16L2, ATG2B, ATG3, ATP13A2, ATP13A3, ATP1A2, ATP1A4, ATP2B3, ATP8B3, AXL, B2M, B3GNT3, B4GALT6, B9D2, BACE2, BACH2, BCL2L13, BEND3, BHLHE23, BIRC6, BMPER, BPTF, BRCC3, BRINP3,
BRIX1, BSG, BTBD10, BTN2A2, BUD13, CACNA1A, CACNA1B, CACNA1C, CACNA2D3, CACNG1, CADPS, CALHM5, CALN1, CAMK4, CAMSAP1, CAPN8, CAPSL, CARMIL3, CASP4, CASP5, CASR, CCDC144CP, CCDC180, CCDC57, CCDC7,
CCDC74B, CCDC91, CCL18, CCL7, CCNF, CCNH, CCT3, CCT4, CD2, CDC20B, CDC26, CDC42BPG, CDH12, CDH23, CDH4, CDH6, CDK12, CDK5RAP2, CELF2, CEMP1, CENPF, CEP112, CEP170, CEP192, CEP72,
CERCAM, CFAP65, CFDP1, CFTR, CHD6, CHD9, CHL1, CHMP6, CHRNB4, CHRND, CIAO1, CIB4, CILP2, CIMIP4, CIP2A, CIT, CLEC4M, CLEC6A, CLSTN2, CMYA5, CNDP1, CNGA3, CNN1, CNNM1, CNTN1,
CNTNAP1, COL11A1, COL12A1, COL14A1, COL15A1, COL21A1, COL22A1, COL26A1, COL27A1, COL4A2, COL4A6, COL5A2, COL6A3, COL6A6, COL7A1, CORIN, CPVL, CPXM2, CRACD, CRB1, CRIPAK, CRTAC1, CTNNA2, CTNNA3, CTNND2,
CTSL3P, CTTNBP2, CYFIP1, CYP4F2, DAND5, DAOA, DCAF12L1, DCAF5, DCHS2, DEFB115, DEFB117, DEFB131A, DEPTOR, DES, DGKB, DHTKD1, DIP2B, DISP2, DIXDC1, DLC1, DLG5, DMBT1, DMD, DMXL1, DNAAF11,
DNAH10, DNAH3, DNAH9, DNAI2, DNAJC21, DOCK2, DOCK3, DOCK6, DRD1, DST, DTL, DUSP23, DYRK4, ECEL1, EDNRA, EGFLAM, EHHADH, EHMT1, EIF1, EIF3M, EMILIN1, ENGASE, EPB41L3, EPB41L4B, EPHA4,
EPHA8, EPS15L1, EPYC, ERBB4, ERBIN, ERF, ERMP1, ESCO1, EXOC3, EXOC3L1, EXOC3L4, F13A1, F5, FAM135B, FAM161A, FAM171A1, FAM193A, FAM47C, FANCD2, FAT2, FAT4, FBXL7, FBXO34, FBXO6, FCAR,
FCGBP, FCGR1BP, FCN1, FCN2, FCRL3, FCRL4, FDXR, FER1L6, FFAR1, FGD2, FGFR2, FGFR3, FHOD1, FIGN, FLG2, FLI1, FLNB, FLNC, FLT4, FMNL3, FNDC1, FOCAD, FOXD4, FOXL1, FOXR1,
FREM3, FRG2B, FRG2C, FRMPD3, FTMT, FTSJ1, FUS, FXR2, FXYD7, GABRA6, GALNT13, GALNT18, GALNT9, GARIN5A, GBP6, GDAP1, GFI1, GIGYF2, GJA8, GJB3, GKAP1, GLG1, GLRA1, GLRA2, GOLGA5,
GOLGA6L2, GPR139, GPR143, GPR162, GPR26, GPR32, GPR39, GPR6, GPR63, GPR85, GRIA1, GRIA4, GRIN2B, GRIN3B, GRIP2, GRM5, GSK3A, GSPT1, GSTM2, GUCY2F, HAGH, HAP1, HBE1, HELLS, HELQ,
HEPH, HERC1, HIF1A, HMGCLL1, HMGXB4, HMX1, HOXB1, HRC, HRNR, HS3ST4, HS3ST5, HSF2, HSPA14, HSPBAP1, HTT, HYCC2, HYDIN, IBTK, ICE1, IFFO1, IFT140, IGFLR1, IKZF3, IL17F, IL18RAP,
IL25, IL36A, INHBE, INSRR, INTS11, IPO11, IQCF5, IRAK1, IRF1, IRF6, IRS4, IRX2, ISLR2, ITGA1, ITGA2B, ITGA8, ITGAL, ITGB4, ITM2B, ITPR3, ITPRIPL1, IZUMO1R, JAG2, JMY, JPH4,
KAT6B, KCNA10, KCND2, KCNJ9, KCNQ5, KCNT2, KCNV1, KDM3B, KERA, KIAA0408, KIAA0825, KIAA1217, KIF18A, KIF2B, KIF3B, KIF5A, KIF5C, KIR2DL3, KLF1, KLF10, KLHL1, KLHL11, KLHL34, KLRG2, KMO,
KMT2D, KMT5C, KRAS, KRT27, KRT5, KRT75, KRT8P11, KRTAP13-3, KRTAP16-1, KRTAP4-2, L1TD1, LAMA2, LAMA3, LATS2, LBP, LCE1B, LCP2, LILRB5, LIMK1, LIPI, LPA, LPAR1, LPAR3, LRAT, LRBA,
LRFN2, LRFN5, LRP1B, LRP2, LRRC30, LRRC37A3, LRRK2, LRRTM3, LTBP1, LY86, LYAR, MACF1, MACROD2, MAEL, MAGEB16, MAGEE1, MAGI2, MAML2, MAN1A1, MAN2B1, MANEA, MAP3K19, MAP3K9, MAPK8IP3, MARCHF6,
MARF1, MARVELD3, MASP1, MB21D2, MBD4, MBNL2, MBTD1, MDGA2, MDN1, MEIS3, MEOX1, METAP1D, METTL27, MFN1, MGAM, MGMT, MICAL3, MINAR1, MINK1, MME, MMRN1, MOB3A, MOCS3, MPST, MPZL3,
MRFAP1L1, MRGPRX4, MRPL18, MRPL44, MRTFA, MS4A1, MSMP, MSX1, MTR, MUC16, MUC4, MUC5AC, MUC5B, MUC6, MYH13, MYH9, MYO16, MYO18B, MYO19, MYOF, MYPN, MZT2B, N4BP2L2, NAALAD2, NALCN,
NBEA, NCAM1, NCKAP5, NCOA2, NDE1, NDST3, NEB, NEFH, NELL2, NEO1, NES, NEUROG2, NFAT5, NFE2L3, NFXL1, NHLRC2, NHSL2, NIBAN1, NLRP10, NLRP3, NOBOX, NOS1, NOTCH2, NOX5, NPAS3,
NPC1L1, NPHS1, NPHS2, NPR1, NPY, NRBP1, NRP2, NRXN1, NTRK2, NUP160, NXPE1, NXPE2, NXPH1, OCRL, OGDHL, OLFML1, OPA1, OPTN, OR10AG1, OR10G4, OR10G7, OR10J5, OR10R2, OR13C9, OR14A2,
OR1D2, OR1E2, OR1L1, OR1N2, OR2A12, OR2AG2, OR2AP1, OR2T10, OR3A2, OR4F6, OR4L1, OR4M1, OR4N4, OR51S1, OR5C1, OR5D3, OR5T2, OR5T3, OR6C75, OR6K2, OR6N1, OR6Y1, OR8H3, OR9G1, OR9K2,
ORM2, OSTF1, OTOG, P3H2, PAICS, PALM2AKAP2, PANX2, PAQR9, PARG, PARP10, PATE2, PATJ, PCDH11X, PCDH15, PCDH7, PCDHA3, PCDHB12, PCDHB2, PCDHB3, PCDHB8, PCDHGA3, PCDHGA8, PCDHGA9, PCIF1, PCLO,
PCTP, PCYT1B, PDE10A, PDK3, PDPN, PDZD4, PER2, PEX5L, PGK2, PGM2L1, PHC1P1, PHLPP1, PHTF1, PHYH, PIEZO2, PIK3C2B, PIK3C3, PIK3R4, PIP5K1C, PIP5KL1, PITPNM2, PITRM1, PKD2L1, PLCB1, PLCG1,
PLCH1, PLEKHS1, PLPPR1, PLSCR1, PLXNA2, PLXNA4, PLXNC1, PMP22, PNLIP, POLQ, POM121, POTEE, POTEI, PPARA, PPARGC1A, PPFIA3, PPFIBP2, PPP1R26, PPP4R4, PPWD1, PRDM9, PREX1, PREX2, PRG2, PRKAG3,
PROX1, PRPF19, PRR14, PRR9, PRUNE2, PSD2, PSG3, PSKH2, PSMD4, PTBP2, PTCRA, PTDSS1, PTPN12, PTPRB, PTPRF, PTPRM, PTPRN, PTPRT, PTPRZ1, PXDNL, PYHIN1, QRICH2, QTGAL, RABEP2, RABGAP1L,
RABGEF1, RAD21, RAD50, RAD51D, RAPGEF1, RAPGEF6, RASGRF2, RASGRP3, RASSF1, RBBP5, RBL1, RBM23, RCAN1, RCOR1, RELCH, RELN, REST, RFX7, RGL4, RHBDD1, RHOBTB3, RIMS2, RIMS3, RINL, RIPK2,
RNF114, RNF213, RNF40, RPAP2, RPGR, RPRD2, RPS6KA2, RPS6KC1, RRN3, RRP15, RSRC1, RSRC2, RTL1, RTL9, RUNDC3A, RYR1, RYR2, RYR3, S1PR1, SATB2, SCAF1, SCAMP5, SCN11A, SCN1A, SCN9A,
SCPEP1, SCYL2, SEC31A, SEC31B, SERPINB2, SERPINE1, SETBP1, SFTPB, SFTPC, SFXN4, SGCZ, SGPP2, SH3BP5L, SHISA6, SHPRH, SIGLEC8, SIGLEC9, SIN3A, SIRPB1, SKAP1, SLC10A2, SLC12A3, SLC14A1, SLC20A1, SLC22A1,
SLC22A13, SLC25A16, SLC25A23, SLC25A24, SLC25A53, SLC27A6, SLC29A1, SLC30A9, SLC32A1, SLC35H1, SLC39A12, SLC44A3, SLC46A1, SLC4A11, SLC6A5, SLC7A13, SLC7A4, SLC9A2, SLC9A4, SLC9D1, SLCO1B1, SLCO1B7, SLCO4C1, SLITRK4, SMARCC2,
SMARCD3, SNTB2, SNX27, SOCS5, SORCS1, SOX9, SP110, SPAG11A, SPATA17, SPATA2L, SPATA6L, SPESP1, SPOCK1, SPRR3, SPTA1, SPTAN1, SRP54, SSH2, SSX6P, ST6GALNAC3, STAB1, STAC2, STARD6, STAU1, STEAP1,
STX1A, SUCNR1, SULT2A1, SUN3, SUN5, SUPT6H, SYBU, SYMPK, SYNE2, SYNJ2, SYNPO2, SYT14, SYT16, SZT2, TAF1L, TANC2, TARS2, TAS1R1, TBC1D1, TCF25, TCHH, TCTN3, TDP2, TDRD12, TENM1,
TENM2, TESPA1, TGM2, TGOLN2, THAP9, THBS2, THBS3, THOC7, THOP1, TIAM1, TIMP3, TIPRL, TLE3, TLL1, TLL2, TLR1, TLR5, TLR6, TMEM132C, TMEM132D, TMEM178A, TMEM214, TMEM59, TMOD1, TMOD4,
TMPRSS9, TMTC1, TMTC4, TNK2, TNKS2, TNN, TNRC18, TNS3, TOP2B, TP53, TPO, TPR, TPTE, TPX2, TRAPPC10, TRAPPC9, TRDN, TRIM26, TRIM33, TRPC5, TRPC6, TRPM8, TRPS1, TRPV5, TSHZ3,
TSPAN14, TSPAN18, TSPOAP1, TSR1, TTC27, TTC6, TTLL6, TTN, TUBA3E, TUBB8, TUT4, TXNIP, TYRP1, UBE3A, UBR5, UGT1A4, UNC13C, UNC13D, UNC45B, UNC5C, UNC5CL, UNC5D, USP32, USP34, USP38,
USP44, USP46, UTRN, VNN1, VPS13A, VPS53, VWA5A, WASHC5, WDFY3, WDR44, WDR90, WIF1, WIZ, XDH, XIRP1, XIRP2, XYLB, YPEL2, ZCWPW2, ZFHX4, ZFYVE26, ZFYVE28, ZFYVE9, ZHX3, ZKSCAN8,
ZNF12, ZNF121, ZNF142, ZNF205, ZNF248, ZNF280D, ZNF292, ZNF407, ZNF420, ZNF44, ZNF487, ZNF511, ZNF512, ZNF536, ZNF594, ZNF610, ZNF616, ZNF628, ZNF629, ZNF66, ZNF668, ZNF676, ZNF70, ZNF709, ZNF711,
ZNF776, ZNF786, ZNF812P, ZNF880, ZNF91, ZNF98, ZNRF4, ZSCAN18, ZSWIM8, ZZZ3
